Organism: Homo sapiens
Source: Harmonizome dataset GO Biological Process Annotations 2015
Set type: biological process

Genes (118):
MAP2K1 MYL9 TBXA2R MYBPH SRF CHRNB4 GRK2 NKX2-5 ADA TNNI3 CALCA CHRNA3 NPY2R NOS1 FKBP1B ADRA2C CLIC2 MYL2 PLCE1 GUCY1A1 TNNI1 PROK2 NMUR2 PRKCA SSTR2
F2R ADRA2B NPNT P2RX4 DAPK3 ADRB1 SRI DMD CHRM2 CASQ1 HDAC4 PRKACA BMP10 TNNC2 CALCRL HCN4 RYR2 RGS2 TNNT2 P2RX1 SLC9A1 NCF1 HSPB6 EDN1 GSTO1
MYLK2 OXT MYL3 HRC SMAD7 CHRM3 SPHK1 GJA5 CAV1 OXTR PDE5A SCN5A MYBPC3 ADRA2A GHSR ADORA2B KCNB2 ADORA1 UCN MYOCD TNNC1 IRAG1 GPER1 STC1 ATP1A1
ITGA2 TACR1 ADRA1A TNNI2 PTGS2 CAMK2D SOD1 PPP1R12B TNNT3 NMU TPM1 CAV3 TNNT1 SLC8A1 TACR2 PDE4D RNF207 ATP2A1 ATP1A2 CASQ2 CCN2 NPPA GSTM2 LCK KCNJ2
CNN1 KCNQ1 CACNA1C ADRA1B ATP1B1 PDE4B ANXA6 PLN TACR3 ADRB2 GATA4 MYL5 PIK3CG KCNA1 SCN10A PRKG1 ANK2 EDN2

Gene list: regulation of muscle contraction
Any process that modulates the frequency, rate or extent of muscle contraction. (Gene Ontology, GO_0006937)
Link: http://amigo.geneontology.org/amigo/term/GO:0006937
